# siRNA binding

Organism: Homo sapiens
Source: Harmonizome dataset GO Molecular Function Annotations 2025
Set type: molecular function
Association: gene-molecular function associations from curated gene annotations
Measurement: association by literature curation

Interacting selectively and non-covalently with a small interfering RNA, a 21-23 nucleotide RNA that is processed from double stranded RNA (dsRNA) by an RNAse enzyme. (Gene Ontology, GO_0035197)

Genes (9):
TARBP2, DICER1, TLR7, ARB2A, TLR9, DHX9, FMR1, PRKRA, AGO2

Link: http://amigo.geneontology.org/amigo/term/GO:0035197
